Organism: Xenopus tropicalis
Source: Alliance of Genome Resources disease annotations
Evidence codes: IEA electronic annotation

Associated genes (13):
- apcs.2 (amyloid P component, serum, gene 2): marker via orthology, IEA based on CRP (Hsa)
- apcs.3 (amyloid P component, serum gene 1): marker via orthology, IEA based on CRP (Hsa)
- cd40lg (CD40 ligand (TNF superfamily, member 5, hyper-IgM syndrome)): marker via orthology, IEA based on CD40LG (Hsa)
- crp.1 (C-reactive protein, pentraxin-related, gene 1): marker via orthology, IEA based on CRP (Hsa)
- crp.2 (C-reactive protein, pentraxin-related, gene 2): marker via orthology, IEA based on CRP (Hsa)
- gja1 (gap junction protein alpha 1): marker via orthology, IEA based on Gja1 (Rno)
- gja5 (gap junction protein alpha 5): marker via orthology, IEA based on Gja5 (Rno)
- ngf (nerve growth factor): marker via orthology, IEA based on NGF (Hsa) | implicated via orthology, IEA based on NGF (Hsa), Ngf (Rno)
- nqo1 (NAD(P)H dehydrogenase, quinone 1): marker via orthology, IEA based on Nqo1 (Rno)
- nrg1 (neuregulin 1): marker via orthology, IEA based on Nrg1 (Rno)
- penk (proenkephalin): implicated via orthology, IEA based on PENK (Hsa)
- trpa1 (transient receptor potential cation channel, subfamily A, member 1): implicated via orthology, IEA based on Trpa1 (Rno)
- trpv1 (transient receptor potential cation channel, subfamily V, member 1): marker via orthology, IEA based on Trpv1 (Rno)

Disease: overactive bladder syndrome
A bladder disease characterized by urinary urgency without urinary tract infection or obvious pathology, usually accompanied by urinary frequency and nocturia.
Identifier: DOID:0070355
Synonyms: OAB; overactive bladder; Overactive Detrusor; Overactive Detrusor Function; overactive urinary bladder; urgency-frequency syndrome
Parent terms: is a syndrome; is a bladder disease; is a Lower Urinary Tract Symptoms
